Organism: Mus musculus
Source: miEAA, GO Annotations indirect mature

microRNAs (97):
mmu-miR-7b-5p, mmu-miR-466d-3p, mmu-miR-292a-5p, mmu-miR-466i-5p, mmu-miR-466a-3p, mmu-miR-7217-5p, mmu-miR-9-5p, mmu-miR-511-3p, mmu-miR-101b-3p, mmu-miR-208a-5p, mmu-miR-106a-5p, mmu-miR-375-3p, mmu-miR-136-5p, mmu-miR-448-5p, mmu-miR-27a-3p, mmu-miR-20b-5p, mmu-let-7b-5p, mmu-miR-450b-5p, mmu-miR-190b-5p, mmu-miR-31-5p, mmu-miR-1894-5p, mmu-miR-144-3p, mmu-miR-190a-5p, mmu-miR-466e-5p, mmu-miR-199a-3p,
mmu-miR-654-3p, mmu-miR-107-3p, mmu-miR-126a-3p, mmu-miR-5119, mmu-miR-466k, mmu-miR-17-3p, mmu-miR-223-3p, mmu-miR-425-5p, mmu-miR-339-5p, mmu-miR-1187, mmu-miR-7013-3p, mmu-miR-181a-5p, mmu-miR-15a-5p, mmu-miR-1929-5p, mmu-miR-6951-5p, mmu-miR-467g, mmu-miR-466l-5p, mmu-miR-466q, mmu-miR-196b-5p, mmu-miR-6945-3p, mmu-miR-149-5p, mmu-miR-128-3p, mmu-miR-24-3p, mmu-miR-297b-3p, mmu-miR-210-3p,
mmu-miR-5101, mmu-miR-146a-5p, mmu-miR-181d-5p, mmu-miR-692, mmu-miR-101a-3p, mmu-miR-466e-3p, mmu-miR-222-3p, mmu-miR-5116, mmu-miR-466d-5p, mmu-miR-671-3p, mmu-miR-452-5p, mmu-miR-7233-3p, mmu-miR-6927-3p, mmu-miR-7648-5p, mmu-miR-3572-3p, mmu-miR-495-3p, mmu-miR-3067-5p, mmu-miR-26a-5p, mmu-miR-7035-3p, mmu-miR-221-3p, mmu-miR-34b-5p, mmu-miR-126a-5p, mmu-miR-30c-5p, mmu-miR-466f-3p, mmu-miR-129-5p,
mmu-miR-124-3p, mmu-miR-193b-3p, mmu-miR-18a-5p, mmu-miR-3095-5p, mmu-miR-3065-5p, mmu-miR-324-3p, mmu-miR-466a-5p, mmu-miR-30e-5p, mmu-miR-290a-5p, mmu-miR-7026-5p, mmu-miR-466p-5p, mmu-miR-196a-5p, mmu-miR-467f, mmu-miR-669c-3p, mmu-miR-199a-5p, mmu-miR-1198-5p, mmu-miR-7042-3p, mmu-miR-340-5p, mmu-miR-34b-3p, mmu-miR-27b-3p, mmu-miR-466l-3p, mmu-miR-1192

microRNA set: embryonic hemopoiesis (GO:0035162)
